MP:0001706 abnormal left-right axis patterning
Mus musculus, Enrichr library MGI Mammalian Phenotype 2017

Set type: genes associated with a phenotype

Genes (43):
Acvr2b, Alg5, Arl13b, C2cd3, Cfc1, Cimap3, Cited2, Dand5, Disp1, Dnah11, Dync2h1, Dync2li1, Foxj1, Gdf1, Hira, Hsp90b1, Ift122, Ift172, Ift46, Ift57, Itgb1, Kif3a, Kif3b, Lefty2, Mbd4,
Mgrn1, Mgat1, Nkx3-2, Nodal, Noto, Nphp3, Pcsk6, Pitx2, Pkd1l1, Pkd2, Rfx3, Rpgrip1l, Smad5, Smo, Stil, Sufu, Tctn1, Zic3
